# GO0001917 photoreceptor inner segment

Organism: Rattus norvegicus
Source: miEAA, miRWalk GO mature

microRNAs (1):
rno-miR-290
